Transcription factor: ZFHX2 (zinc finger homeobox 2)
Species: Homo sapiens
Database: ChEA3 tissue library, skin
Content: genes co-expressed with the factor in samples of this tissue

Co-expressed genes (300):
WDR86 RBPMS2 GAL3ST3 RCOR2 ALPL COL26A1 PDZD4 SYT3 VRTN ZSCAN10 KIF1A IGLON5 CLDN6 CENPVL1 RP11-141O19.1 JPH4 SYT6 PROM1 PODXL PHC1 CAMKV LRRN1 PLPPR3 SLC7A3 PABPC1L2B
ZDHHC22 TMEM59L GALNT17 FAM131B GPC4 GRIK5 SMPDL3B ZIC3 ZIC2 NKAIN1 PRKCG PALM3 TMEFF1 CNMD CACNA1B CACNG5 UNC13A ADD2 JPH3 CCDC92B MAGEL2 LINGO1 KLHDC7A SHANK2 ENTREP2
KNDC1 PHF21B HTR1A ZNF663P LRFN2 YBX2 CLDN3 GABRB3 RIMS4 VN1R51P LPCAT1 KIRREL2 HRH3 C19orf84 IGFBP2 CBX2 PRR36 CHST4 SCN4A LY6L UNC5D SALL2 CHST8 C13orf42 ZDHHC19
CHST13 HES3 NLGN4X CYP2S1 CNIH2 PHC1P1 LHFPL4 TERF1 FGFR4 KIF5C SNRPN TTLL6 TNNI3 DNALI1 CACNG7 MSX2P1 CELSR3 ZIC5 CACNA2D2 CFAP95 CRIPTO ATP1A2 RP1-302G2.5 OTX2 NLGN3
LRRC9 TAFA4 FGFR1 NXPH2 SEPHS1 EPHA8 ARID3B CNTNAP2 CENPVL3 CFAP90 TMEM82 ATP1A3 BHLHA9 NMRK2 RP11-392E22.3 APOBEC4 USP44 SLFN13 ADCY5 SPDYE19P UCMA OR13E1P PDYN ANOS1 SCGB3A2
TTC29 TUNAR HCN4 SCAMP5 FRAS1 FAM120A2P TCF7L1 PPM1E FAM181A C6orf118 IGSF1 RP5-926E3.1 SPEF1 B3GNT7 FABP6 LIN28B PROKR1 GH2 LRRK1 ZMYM3 SLC2A3 ANKRD24 C16orf96 TEKT1 TEX26
DPYSL3 FIGNL2 SLC16A12 SALL4 KCNQ2 FIMP1 GRAMD1A AASS FAM163B RP11-467J12.4 GLDC BRSK1 ITLN2 SFTPA2 ZNF423 SYNDIG1L CFAP144 ARMC3 RIIAD1 IGF2BP1 FEZF1 RP11-747H12.7 BEND5 INSL5 SYNGAP1
CTC-325H20.7 FGFBP3 GRID2 DRC9 TMEM132B CR392000.1 MS4A8 BEND4 LIN28A PDE9A N4BP3 NNAT ITM2C ADCYAP1R1 AGR3 ADGRL1 DNAI2 FAM171A2 CD200 RAD17P1 IGSF21 RP11-483M24.2 GDF3 C20orf96 MTCO1P7
GABRA5 LL0XNC01-16G2.1 RP11-747H12.4 YBX1P7 MFSD6L HAPLN4 LRRC10B CCDC74B RP11-308D16.1 NSUN7 CRH CCDC81 DYNLRB2 SCGB2A1 UBXN10 SPATS1 ECEL1P1 LAPTM4B DNAH11 AMBP GFPT2 SLC16A1 TMEM178B PROKR2 FAM216B
EIF4E1B ZFP42 TRIM71 DNAI1 LRIG1 TTLL9 VASH2 KDR ROPN1L CRISP2 DLEU7 PIPOX MTND4LP24 C11orf97 SYT2 FZD7 VN1R48P SFRP1 CRYGEP NRXN2 SQSTM1P1 MFGE8 NUP210 SCG3 LRRC3B
NIPSNAP1 UNC5C CBS ZFP3 OR7E47P CCDC177 MMP25 IGF2BP3 CLCNKB RP11-203L2.3 CIMAP3 RP11-284L19.1 ERBB2 DNAI7 CFAP100 HS6ST2 MTCO3P28 LRRC37A12P PTPN5 AC073109.2 CECR2 KLHL23 DNMT3B TACR3 DPEP3
TEAD2 ADAMTS7 ENPP5 WNK2 SYT4 MTATP6P11 TTBK1 ADAMTS8 CCDC78 RP11-292B8.2 EPHA1 KCNH2 KIF26A OGDHL MEX3A ROR1 DBN1 SLC8A2 SCN5A H4C7 MAPK8IP1 GPC2 CRMP1 DRC3 RP11-554D14.2
